Organism: Homo sapiens
Source: Harmonizome dataset PFOCR Pathway Figure Associations 2023
Set type: pathway

Genes (29):
- BIK (BCL2 interacting killer)
- CHUK (component of inhibitor of nuclear factor kappa B kinase complex)
- CSTF1 (cleavage stimulation factor subunit 1)
- DBF4 (DBF4-CDC7 kinase regulatory subunit)
- DUSP5 (dual specificity phosphatase 5)
- ERCC4 (ERCC excision repair 4, endonuclease catalytic subunit)
- FCAR (Fc alpha receptor)
- GBP1 (guanylate binding protein 1)
- HSP90AB1 (heat shock protein 90 alpha family class B member 1)
- HSPG2 (heparan sulfate proteoglycan 2)
- INPPL1 (inositol polyphosphate phosphatase like 1)
- KLRK1 (killer cell lectin like receptor K1)
- KRT15 (keratin 15)
- MMP12 (matrix metallopeptidase 12)
- MSH2 (mutS homolog 2)
- NR3C1 (nuclear receptor subfamily 3 group C member 1)
- PMS2 (PMS1 homolog 2, mismatch repair system component)
- PSMC3 (proteasome 26S subunit, ATPase 3)
- RAD52 (RAD52 DNA repair protein)
- RRM2 (ribonucleotide reductase regulatory subunit M2)
- S100P (S100 calcium binding protein P)
- SLC25A5 (solute carrier family 25 member 5)
- SP1 (Sp1 transcription factor)
- TM4SF1 (transmembrane 4 L six family member 1)
- TMEM97 (transmembrane protein 97)
- TP53 (tumor protein p53)
- TXNRD1 (thioredoxin reductase 1)
- UBQLN2 (ubiquilin 2)
- WRN (WRN RecQ like helicase)

Gene set: PMC3095949__F3
Functional pathway analysis of the 28-gene prognostic signature using Ingenuity Pathway Analysis (Pathway Figure Optical Character Recognition, )
Study: PMC3095949
Link: https://pfocr.wikipathways.org/figures/PMC3095949__F3.html
